# NFATC2 (nuclear factor of activated T cells 2) (part 2 of 2)

Organism: Homo sapiens
Source: GTRD 20.06
Method: at least one ChIP-seq meta-cluster of the factor in the promoter, -1000 to +100 bp from the transcription start site

Bound genes, continued:
TENT4A, TMEM192, AIG1, ZNF264, RWDD2B, ZSCAN12, LTV1, C5orf52, LOC105372165, ENSG00000154874, NDUFB3, PAN2, RBM34, MIR6821, GNAS, AP3B1, CARNMT1, API5, NFX1, FOXN3, ENSG00000273106, SAP30, MRPL50, OSGEPL1, ENSG00000262633,
ANAPC5, PLAU, DESI2, URM1, PER1, ZNF566-AS1, LINC02288, SHF, MEF2C, TRBV21-1, DAXX, VARS2, NUP42, ENSG00000233396, COL5A3, AC092120.1, ZFP36L2, AK9, SLC25A6, GSK3B, MIR3199-2, DCAF4, STARD4, CCDC90B, ZNF674,
SF3B1, BIRC3, FBXO48, AP003472.2, FAM228B, BCL2L13, HEXA, MYO9B, C14orf119, AC013726.1, PIP4P1, CXCR3, POLR2H, AKT1S1, RNY1, UBE2I, GPR108, CLIC1, HABP4, ENSG00000234036, FYCO1, GUF1, BTBD19, PISD, ENSG00000237945,
FIG4, PYM1, CRACR2A, METTL25, ENSG00000257624, ZNF862, INPP1, FIZ1, ESYT1, LINC01547, EVI2B, RNF34, CARS2, FBXO32, SLC30A5, STX16, ACTB, PTPA, LBHD1, SETX, CYRIB, AC087388.1, LAX1, CERS6, TPP1,
RPN1, HERC3, CLUH, CLECL1P, IMMP2L, ENSG00000279803, ENSG00000256206, VAV3-AS1, MIR155HG, ADTRP, AC005944.1, CCDC50, STT3A, SESN1, RN7SL116P, ZNF266, SAMD4B, C1QTNF6, RHOD, DDX49, NFKB1, BOP1, STPG1, LIPT1, GALK2,
CD200, KBTBD2, KIAA0825, ENSG00000261727, SAP30-DT, ERCC2, ENSG00000237786, SRRM1, SIRT2, AL359711.2, TENT5A, C2CD5, ENSG00000280326, LINC02391, ABRACL, ENSG00000268364, NOL8, NUDT3, MATCAP1, PRCP, FHIP1A, AC136475.3, ENSG00000217801, ZNF181, MTATP6P1,
SPDL1, LOC124904154, SUPV3L1, ZNG1A, PIPOX, STK36, RPS7, ENSG00000188185, PSMB6, DENND4C, ZNF575, ROCK1P1, INTS6-AS1, AC145285.6, ABL2, GFOD2, SPATA32, ENSG00000281311, WDR37, FNBP1, DPY19L2P2, POLD4, TLE4, H2AC9P, RPL7AP74,
LINC01126, CHD3, ALG5, RPS29, COX6A1, MIS18A, MAGOHB, STAT1, CFLAR, CCDC71L, NFKBIB, C10orf88, MTMR2, CDK4, RN7SKP114, CEP112, ZNF26, KCTD10, THBS3, USP48, CCDC59, RBM3, OPA3, GOLGA8A, PRPF31,
TBC1D15, ASAH1, TRAJ34, ENSG00000224187, DENND4B, MX2, WDPCP, DDX10, NIFK-AS1, LOC105371734, LOC101929538, C21orf91, AC073389.1, UXS1, LINC01635, ENSG00000249898, GGPS1, NHLRC2, MIR596, SSR1, CLEC2D, SNX16, KIAA2013, AC099811.1, TRAPPC6A,
POLG, ZNF524, PIK3CD, PRKACB, FFAR3, HCG27, TNPO1, TNFSF8, RPS4XP16, TMEM260, PABIR3, EPC2, PSMC6, DUSP12, RELA, MIR3649, TAB3, RPL34-DT, PARD6B, ENSG00000253182, ZNF587, TRPC4AP, ERCC6L2-AS1, SVBP, ENSG00000262587,
EEF1A1, TRAV17, MASTL, PSME3IP1, CD96, CCDC77, RHEBL1, ST7L, ZFYVE16, TXNIP, NFATC4, TYW3, COG4, CENPU, RPL31P29, CEP120, SERTAD3-AS1, AC093512.1, ENSG00000260404, ARHGEF3, MIR3912, S100A5, SNX14, MPPE1, TNF,
AL358472.4, PTTG1IP, NUP43, MKKS, SLFN13, ZC3H7A, ATP1B3, ABHD17A, MAZ, MTCO2P12, RCBTB2, ENSG00000280987, MCM3, RND2, PRKAG2, RASGRP1, MIR4322, COIL, EXT1, ENSG00000259164, TTI1, TTC17, TAB2, SYNJ1, RFESD,
DAD1, SMIM19, NLE1, RN7SL561P, BTLA, TUT1, ARPC2, METTL21A, ENSG00000226652, ATM, MRPS31P1, AFG1L, Z93241.1, NFAT5, PLCL2, KRI1, NUB1, ADARB2, PCSK7, MEGF9, AC012313.7, HIVEP1, MAPK6-DT, ENSG00000267278, AC015795.1,
EIF2AK3, ATG9A, PAK1IP1, ARNT, LINC01348, TRMT2A, NCAPD3, TRAPPC4, LINC01711, ENSG00000235522, AC008572.1, PIK3CD-AS1, AP001437.1, RBM25, ZFP3-DT, ETF1, HMGA1, LRBA, DDX20, RAPH1, GBA1LP, PEX13, MEOX1, CYP19A1, GRN,
PNPT1, EIF5B, PSMA3-AS1, PDE4B, MOCS1, GAK, UTP3, ARL6IP1, SLAIN2, PNRC1, TOP2B, ENSG00000245281, EDEM1, RO60, CASP4LP, SCML4, ENSG00000203804, RNVU1-14, PWP1, EIF2B4, PPP1R12C, DRG1, LINC01623, FXYD2, MRPL44,
NIP7, NDUFS1, BBC3, ENSG00000261886, NUF2, CLIC4, AC022098.2, TPTE2-AS1, PSMD6, STK17A, MIR4734, PRPF19, AC245014.3, PXN, ZNF217, FOXO1, HSD17B12, TEAD1, PRMT2IP, AP3M2, INTS13, SLFN12L, SCARNA16, MIR4710, GLRX5,
H2BC21, SYT12, CIDECP1, TNIP3, DDX3Y, MYNN, RARA, AC002310.4, NLRP3, ENSG00000261202, ANAPC13, GDF9, DHTKD1, FBXL20, RFX2-AS1, RNA5S12, PIK3R4, SERBP1, HNRNPH1, SRP14-DT, STRAP, ZNF155, NDUFAF7, TNFSF10, ENSG00000258999,
GNL1, OSGEP, PRKCB, MKRN2OS, FPGS, TUBA4B, ARHGAP31-AS1, IL23A, PNO1, MFSD11, AC021188.1, FBXO38, GSTA4, RSPRY1, ENDOG, CNOT8, ADAMTS6, AL160408.2, LINC02366, ENSG00000203761, ZNF764, AC026458.2, DLG1, TFB2M, SUPT20H,
TAFAZZIN, PCDH1, LYSMD1, SRP14, RNU5F-1, ARL2, ING5, METTL25B, MAPKAP1, LAMA2, PRKD2, GABARAP, SETD5, DUSP18, ZFYVE19, ENSG00000265257, KBTBD6-DT, GPRACR, DDX42, UBXN11, ADAMTS7P3, KLHDC3, NFKBIE, ENSG00000186301, SPRYD4,
PAIP2B, LINC01943, ENO1-AS1, ENSG00000258956, FYN, MLLT3, AC007950.1, POLR1A, FAM3A, U2AF2, KANSL2, ITPKB, ENSG00000269014, ENSG00000177337, SELENOH, MYL6B, ADAMTSL2, PDP1, ESPN, PAFAH2, WDR83OS, CDK16, DLG4, NUP153, CAPN10,
CAMK2D, MED29, EEF1A1P23, ZNF841, GOLPH3L, NUBP1, ATXN2, AC068473.5, EVI2A, DDX60L, SUPT3H, RNF25, PRORSD1P, RAB27A, ENSG00000232912, PRMT5, RERE, RNU7-1, INTS12, IL24, IL27RA, CRTAM, SKIL, MOB1A, SLC22A4,
AP000769.2, LOC105376429, EIF3D, BORCS7, ZSCAN5A, PHIP, PDPR2P, DOCK11, NCBP1, STAMBP, CHML, FMC1-LUC7L2, HAX1, ENSG00000282501, MIR933, GM2A, ANKHD1, RPL18, ZCCHC17, GPR180, KCNQ5, TTLL12, RBM15-AS1, ELOF1, FBXO36,
AHNAK, RUFY1, FEM1A, TOP1MT, RPL6, FBXW11, AARS1, SORBS3, TTC3, THAP12, CDC42SE1, PIK3CA-DT, POLR3F, PICSAR, SERTAD3, MNT, ZAP70, ENSG00000166272, IFT46, AP2A1, CXCL16, ZNF547, H2AC10P, ANKRD23, PRCC,
ITGAE, TMEM219, SP4, RDUR, SLA, ARHGAP9, RPTOR, TPMT, MIR4477A, CRLF1, TBL3, SNORD43, IL2, AC138057.1, SLC4A3, RHEX, TCP11L2, ENSG00000141858, ATN1, HECW2-AS1, THAP4, CDK11A, ENSG00000264057, SNRNP70, AL358781.1,
NDUFC1, APOBR, CCDC38, ZNF106, ZNF33A, NFKBIZ, TMPPE, TMEM91, NLK, ANKRD17, RASAL3, MGST2, SEC31A, H2AC20, ZBTB35, CFAP68, RRAS, SLC35B3, SH3TC1, AC083843.2, S100PBP, PER2, ZNF414, CBR3-AS1, STAP1,
P2RY8, ANKRD13C, KIAA1549, KMT5B, ENSG00000261071, EXOSC9, CCAR1, RPS6KB2, H3-3B, MCF2L2, RAB33B, ZNF3, SYS1, KNL1, DGUOK, RARG, EFCAB14-AS1, SOCS3, PCF11, GPANK1, PIDD1, ZSCAN5A-AS1, ETFBKMT, ENSG00000259242, ENSG00000236153,
LINC02273, REL-DT, LAMTOR3, OR1F2P, MYO1C, NUDCD3, FGF14, FNBP4, HPCAL1, GCAWKR, ITGB3BP, RPLP0, ENSG00000259595, HIC1, GARS1, PTGER4, ATAD3A, SREK1, CDK11B, CALM2, ANAPC16, ENSG00000236021, GIMAP1-GIMAP5, RHCE, ZNF263,
RPL10A, PHLDA1, NABP1, FXR1, PIK3CG, CKS2, BNIP3P39, SNAPC1, LINC00847, BRIX1, MGAT2, PGAM1, ZNF566, ATG4C, TRIM5, MIR4439, ENSG00000278144, ENSG00000272556, METTL17, ILF2, PRKAG1, LMAN2L, ZNF770, ITPKC, TRIP10,
RNF145, MRPL10, LDLRAP1, ENSG00000268804, MDC1, CHKB-CPT1B, HIF1A, UTP23, RAB6A, PEX5, IFRD2, RMI1, TNRC18, STXBP5-AS1, CENPP, SMIM9, DLG3-AS1, ENSG00000214900, F3, GLIPR1, ZNF446, MORF4L2, JARID2, NPM1, ENSG00000235151,
GADD45A, MPHOSPH9, RIOX2, NQO2, CALCOCO2, ITM2A, ENSG00000280734, RPL13A, ZNF646, CIRBP, ALCAM, RPS15A, TCTN1, CCDC69, ENSG00000272752, SMC1B, NUCKS1, ENSG00000273269, AMN1, UBE2K, KPNA4, KBTBD4, NDFIP2, RORC, GLUD1,
ZEB2-AS1, VRK3, ARPC1B, CUL7, RNF126, ATXN10, TLCD1, SYNE1, MXD3, AP001363.2, DUSP22, COA6, CMAHP, LTAP1, USP54, NELFA, NKRF, LOC101927018, B4GALT6, USP3, ENSG00000280607, ARHGAP26, ZMAT1, CHCHD7, TNFSF13B,
STAT3, PCNA, AC011445.2, ENSG00000255104, RAB5B, TIMELESS, CREG2, AL035701.1, CCZ1B, ATP8B1-AS1, CNOT9, ENSG00000279775, MAP2K1, SEPTIN9, PPT2-EGFL8, LINC01410, SRFBP1, TRMT112, SENP1, AKAP7, LOC124904631, MCM6, WDR75, KLHDC9, TINF2,
ENSG00000111780, ZNF286A, SUGCT, RNA5SP162, CEBPB-AS1, LOC100289230, SMAD1, VPS13A, ZNF451, YJU2, LINC00278, COA6-AS1, SND1, FBXL19, PXN-AS1, MAPRE2, ENSG00000236269, SLC3A2, SH2B1, UBIAD1, DTYMK, GTF2H4, RIBC2, ADGRF3, DLAT,
MACO1, DARS1-AS1, RPS6P17, KIAA0586, EIF3H, PIM1, ENSG00000265818, AL356488.2, KRTDAP, BX284668.6, UBQLN1-AS1, SSU72, SH2D3C, UBE2E3, ENSG00000215156, DARS2, ENSG00000256514, POLR1H, ABI1, KLC2, TPT1, PCLAF, LOC101928893, GPR199P, LAMTOR1,
SMC3, DBNDD2, ENSG00000274173, CCNB1, SLC29A3, NCK1-DT, ZNF581, PSME3, ERF, CLCF1, EPHX2, PDRG1, TMEM59, ENSG00000230124, ENPP4, GDI2, SH3BGRL3, ENSG00000269473, IFT74-AS1, SFR1, HECA, FO704657.1, MFF-DT, GTF2IP12, BRWD1,
TXLNB, TASOR2, STAG3L5P, ENSG00000231799, LINC01215, NCR3LG1, MFN1, VMA22, TFDP2, FERRY3, GPR137, ENSG00000275198, TLR1, ENSG00000247199, KDM5A, PDXDC2P-NPIPB14P, SNORA24, ALG2, DDX25, ENSG00000258728, SH3KBP1, CAND1, SNX5, ENSA, ESCO1,
SLC26A11, ENSG00000227873, ABHD17C, AP1G1, PLSCR2, UQCRC2, PRRG4, AP001432.1, CTDSP2, EVL, PTPN23, MEX3C, ARAP1, TGIF1, CROCCP2, ENSG00000256847, ARHGAP4, RPL22L1, NKAPD1, SNHG25, LYPLA2, RNU12, SPPL2A, RNA5SP493, NCOA3,
Y_RNA, ALDOA, AEBP2, DPYSL2, COPS4, CIPC, SRGAP3, TRIP4, CCNT2, PFKFB4, SF3A2, IMP3, POLA2, RCOR1, TRIB1, C9orf43, STT3A-AS1, ZNF747-DT, DRC10, AC093010.2, NUP160, MCUB, UBXN8, C9orf72, COPS2,
POLR1HASP, ERCC6L2, ALDH16A1, KDM6B, SLC16A10, HYCC2, NAA50, DDX39B, TESPA1, MFF, RPL19, UBOX5, DCAF13, PFKM, PLEKHM1, MRPL13, AMDHD1, BLVRB, PCBP1-AS1, LINC02709, PRKAR1B, ENSG00000267416, ENSG00000272277, SLC38A2-AS1, ATAD3B,
HCP5, IMP4, NKG7, EIF3F, AL450344.3, SEC11A, CAB39L, ENSG00000197099, MIR5188, ATP5MC1, LRPPRC, MRPL1, ENSG00000267751, LOC101928796, GFM1, AP3S2, SNORD2, GAPDH, RBM15, HDAC7, RFXANK, LBH, ZNF706, SLC7A6, COPS5,
ZBTB10, ACOT13, SEZ6, COX7C, GLB1, ENSG00000283635, VIRMA, ENSG00000276991, DNAJB5, CTDSPL2, UCKL1, ENSG00000278791, SETDB2, DNAJB4, MXI1, FDX1, NUTM1, NME1-NME2, DUSP6, RAB2A, ENSG00000205794, ZNF740, AL022157.1, JADE1, RGCC,
JUN, MAP3K7, ZNF408, EIF4A2, YBX1, MIR378D2HG, AC132872.1, TMC6, MTIF3, RBCK1, ENSG00000215158, BLOC1S3, AL359878.1, ENSG00000278962, CHD9, GGCX, DLG1-AS1, RPLP2, ENSG00000151327, SMIM20, RCC2, CD81-AS1, VCF2, PTCD3, RASSF1,
SARAF, ZNF268, GPBP1, AC106028.4, TSLP, ZSCAN16-AS1, ZNF583, LINC-PINT, PARD6A, TIMM44, ANKRD6, EMC1, NCOA2, BAD, RBPJ, GART, RPL23AP79, EIF5, CDK2AP1, ANG, ENSG00000235058, HOXB8, WDR1, NLRC3, FMOD,
DPP8, PUS10, HSPH1, ATAD1, GTF2F2, NHEJ1, ECE1, PHOSPHO2, POFUT2, PCM1, FMN1, AL121578.3, MARF1, ENSG00000259943, JAK3, ADNP2, OSBP, PCIF1, SLX4IP, LBX2, PRKCH, NDUFA6-DT, IFT74, TOMM6, C1orf74,
ENSG00000230482, CAMTA1, NT5C3A, UQCC6, BLOC1S5, CLP1, USB1, METAP1D, RUVBL1, RCHY1, PHTF2, CALR, PHLDB3, ARRDC3-AS1, SYS1-DBNDD2, CCZ1, BATF, UNC5B-AS1, DDX21, PUM1, ID2-AS1, SLC12A9, AC084809.1, SNX15, PARL,
LIN54, AC068196.1, AC092119.2, AGPAT1, RPS6KA5, FMO4, ENSG00000262352, AL360270.3, BACH2, LMF2, CD109, AP4B1, ZC3HAV1, MT-TT, KLHL24, MRPS6, TCEANC2, GSKIP, ENSG00000237775, FTSJ1, CFAP36, SBNO1, CCDC138, ZBED11, COX16,
ZNF165, ENSG00000254732, LRRC46, ZNHIT3, WDR91, EED, EIF3J, NEU1, TTC21B, ASF1B, TEAD3, NDUFV2, RPL41, ARMC1, TOR3A, ENSG00000278963, BICRA-AS2, FHIP1A-DT, ENSG00000231856, PRDX3, WDR45, ELOC, SNORD84, RPL34, PARP6,
TUFM, METTL2A, FAS, SNX17, DCLRE1A, SIPA1L1, C16orf54, PAFAH1B3, AL139099.4, ZNF830, C2orf92, SEPTIN10, H2BC18, GATAD2B, SMC4, TMEM65, AC022001.2, ELF1, AC021016.3, PHF24, TROAP, RIOK1, ITGA3, ZAR1L, ENSG00000253669,
BTG3-AS1, THAP9-AS1, PPP4R3A, IRF2BP2, PHF11, ISY1, DDX41, AC004917.1, FHL1P1, TARS1, ENSG00000267318, PRRT1, SPTBN4, PIK3R1, UBAP2, ETS1, GPR161, S1PR3, ENSG00000267059, EPSTI1, ARHGAP1, FOXJ3, LOC100130357, ST3GAL5, ATF7IP,
GEMIN8, MRPS14, TRIM59-IFT80, THBS4, SH2D3A, CPD, PAPOLA, FOS, CST7, SP100, CHRM3, LARS2, ENPP2, PPAN-P2RY11, PAF1, WDR74, SRSF7, NUDC, TM9SF1, AC145124.1, ARGLU1, ZEB1, BCAR3, ENSG00000273155, ENSG00000267990,
ING4, SWT1, AL160004.1, RNA5SP441, ASCC1, ILF3-DT, C2orf42, MARS1, ENSG00000230183, ZNF398, WRAP73, AC015712.1, NICOL1, CTDSP1, DCLRE1B, TPCN1, KLF13, AXL, ENSG00000279407, BNIP1, CMTR2, MBOAT7, ANKRD46, GIMAP1, AHI1,
UQCC3, TCF3, ENSG00000206828, STAG1-DT, AC009133.2, TMEM87A, Z99774.1, ENSG00000272888, LYRM7, GNAI2, SCAF11, PAXBP1, AL662844.4, PTPN22, LOC107985101, ENSG00000227775, ENSG00000224043, EIF4ENIF1, RPGR, POLE3, ITFG2, TRUB2, SMG7, TNRC6A, FNTB,
SEC61G-DT, ENSG00000270673, TGFBR2, PRDM10, ENSG00000214439, ATP2B1, MCM3AP, CD2BP2, AP001269.4, GEMIN2, MCL1, RN7SK, POLG-DT, IER3, LINC02608, PRMT5-DT, SNORD101, ENSG00000226853, ENSG00000159216, ZNF503-AS1, RAD18, ZNF302, CASP3, PRKAR1AP1, RN7SL1,
CD46P1, ENSG00000276784, MSRB1, TRPV2, FCMR, OPA1, PHB1, WASF2, TMPOP2, CSNK1G2, NKTR, EOLA2-DT, JPX, PRDM1, AC022364.1, NFE2L1, PTK2B, HNRNPUL1, ARHGAP31, GLO1, SRBD1, TNFRSF21, EVA1C, ZNF563, AC022778.1,
ZNF443, MSANTD3, SDCBP, YES1, CMPK1, MPI, MIR4638, EFCAB12, BRPF1, ZBTB33, ASPHD2, MTX1, PPP2R5C, MIR4471, HNRNPC, TMED10, UNC50, PIP5K1A, ENSG00000230322, ADAP1, WDR83, DMWD, DDX54, LASP1, ZNF223,
CHD1L, ENSG00000196295, RNASE4, SNHG4, PSMB1, VIRMA-DT, LMBR1, CHORDC1, GPN3, SPAG5, CKAP2, ATRAID, P4HA1, NKIRAS1, CREB5, MPLKIP, EFR3B, STIL, TSG101, ILDR1, GTPBP1, FOCAD, TSGA10, FRG1HP, ENSG00000258623,
MSANTD4, ZSCAN21, PRXL2A, RPL21, BFSP1, RN7SL555P, HAUS7, INTS9, LOC124906209, HECW2, RGS5, AMN1-AS1, WEE2-AS1, TATDN3, ACD, WNT1, RFWD3, MSN, EP400, FBXO31, ZFP64, RAD1, FBXO7, RAI2, PRPSAP2,
ADAT2, TXLNA, NDUFAF1, KDSR-DT, KBTBD6, LPP, MEIG1, SNRPA, ALDH3A2, ZNF335, TARS2, MTTP, NAPA, WDCP, ENSG00000280440, AGO3, LSM8, WARS1, NRDC, TIGD7, DGKD, APOLD1, ENSG00000272657, NCK1, RPL23,
SNORA24B, RBM17, CAMSAP2, ARFGAP2, ENSG00000186854, GTF3C5, RAB4B, DDX3X, PSMB3, MZF1, IL6ST, ZNF793-AS1, ELP5, SLC25A37, CDK12, ENSG00000258704, CTSB, MIR4645, ENSG00000272677, ENTPD3-AS1, ARHGEF37, CSRP1-AS1, ENSG00000255234, CSTF2, SRPRA,
CNST, TBP, CTDP1, PRPF8, ENSG00000255443, EEF1E1, SERHL, PPIL3, FKBP3, SOCS4, SP1, PPT2, MTND2P28, UTRN, DGLUCY, CHD2, AL844908.2, THOC1, ENSG00000241641, SYNE2, ENSG00000268133, TRAJ47, ZNF331, ENSG00000258404, RPL26P29,
SERP1, LOC127814295, NAE1, TANK, SLC35E2B, DBI, CLPTM1, SUPT5H, PA2G4, PYCR3, CLN3, TRAPPC2B, SOCS2, RPS11, ARHGAP19, ZNF749, KMT5C, IFNAR2-IL10RB, DXO, PRDM2, BBIP1, SDR39U1, RAF1, ECE2, AGA,
SRSF8, PRXL2C, LETMD1, NUFIP2, ULK4, TMEM101, C11orf58, CWC27, SFI1, MAN1A1, ZNF391, AC245884.8, PSMB8, ENSG00000178734, SLC38A1, PACSIN3, CYB5D1, BUD31, CEMIP2, ANKRD55-AS1, PARP2, GLG1, CSPP1, ENSG00000235944, ATXN7L3B,
DLEC1, PIGT, RITA1, ENSG00000272869, WRAP53, QPCTL, UQCR11, ZRANB3, GOSR1, SNX10-AS1, BCL7C, AC010271.2, LTBP3, CNPY2, AFF1, ARSG, NUDT21, ENSG00000203546, CCDC107, RIPK1, IKZF3, ADD1, TAP1, ENSG00000174840, CYB561D1,
SNHG20, INTS4, GSK3B-DT, ENSG00000234494, ENSG00000249572, ZNF668, PHF5A, ANKRD28, TRIM41, ENSG00000279819, RPIA, YBEY, MINDY2, GEM, PRKRIP1, PPP1CB, ELP6, SEC23B, MIR1302-3
